Gene list: rhabdomere development (GO:0042052)
Species: Drosophila melanogaster
Database: FlyEnrichr library GO Biological Process GeneRIF
Set type: genes linked to the term through PubMed papers that mention both

Genes (20):
- Rab11 (Rab11)
- oc (ocelliless)
- crb (crumbs)
- Arr2 (Arrestin 2)
- Dys (Dystrophin)
- spas (spastin)
- shot (short stop)
- Khc (Kinesin heavy chain)
- rumi (rumi)
- gl (glass)
- Rip11 (Rab11 interacting protein)
- eys (eyes shut)
- ktub (king tubby)
- tsr (twinstar)
- Dg (Dystroglycan)
- Ire1 (Inositol-requiring enzyme-1)
- sdt (stardust)
- didum (dilute class unconventional myosin)
- ninaC (neither inactivation nor afterpotential C)
- Pph13 (PvuII-PstI homology 13)
